microRNA set: Klf11
Species: Mus musculus
Database: miEAA, NPInter mature

microRNAs (3):
mmu-miR-470-3p mmu-miR-599 mmu-miR-466g
